Organism: Homo sapiens
Source: ChEA3 tissue library, skin
Content: genes co-expressed with the factor in samples of this tissue

Co-expressed genes (300):
TRIM72 CD3G SUZ12P1 GDPGP1 ZNF66 PCDHB1 CDKL1 SLC25A48 CACNA1A LRRC37A DPP6 LLNLF-187D8.1 PGBD4 PPIL6 MIR9-1HG PCNX2 MMACHC RP4-569D19.5 MYO3B GCM1 C16orf54 SCUBE1 GPR35 ALG14 RPS3AP46
RPS2P45 SULT1A1 CELF5 HMGN1P14 HTATSF1P1 GBP1P1 FAM110D AFMID GPLD1 NIFKP4 CELF4 CRB1 SFI1 EMX2 CSF2RA RHD ADRB1 KLLN LRRC4C ZNF688 EFR3B TBR1 SYCP3 PDE11A LMO3
ANKS4B AC091493.1 TRIM41 RP11-451G4.2 SYT12 CNR2 SHOX USF1 ZNF414 HIF3A MTHFD2P1 CTC1 SLC26A4 ZNF268 ABC7-42418200C9.1 PPM1N HES7 SERAC1 CFAP157 CTD-2062F14.2 MS4A10 PPIAL4G ARHGAP44 AC008686.1 RP5-994D16.11
SIX3 DAW1 AMER3 RSRC1 CNKSR2 TMC5 SIAE FOXB1 CACNA1D PIGX DOK2 SLC60A2P1 LYPD4 HNF1B RPGRIP1 OPRK1 CAMK2B PCSK6 CNDP1 RP5-928E24.4 PTGIR KCNMB1 KCNJ3 ZSWIM1 GPR85
RP11-93O17.2 ZNF320 RP11-350G24.2 U2AF1L4 STK31 BCDIN3D ZNF578 SPATA4 HNRNPA1P54 GRIA4 FBXL17 MIA2 CACNA1E RP11-628J14.1 TFAP4 RP11-354K4.1 LLNLF-191E4.2 FGF8 IGKV3-34 IL1RAPL1 MS4A2 RNASEH2B MTND3P20 IGLVIV-53 RP4-562D20.2
MTCO1P44 ANKRD13D ZNF200 RP11-820K3.2 BTBD7P1 H2BC26 IGKV3-31 USP9YP6 GS1-466O4.3 RP11-317O24.3 RP11-192I24.1 HINT3 MTND5P22 TSPY23P AC098784.1 RP11-111A24.1 UBDP1 TRAPPC2P8 KB-1582A10.2 USP9YP18 WI2-2221J1.1 KRTAP9-10P TSPY14P RP11-651H2.1 PRAMEF29P
AC007967.2 RP11-536C10.15 IGHVII-15-1 IGHVII-22-1 IGHVII-51-2 IGHVIII-47-1 AC007322.5 PDGFA IGHVII-65-1 HAUS8P1 AC005176.3 RP11-475F14.1 AL133475.1 PCDH17 CTD-3093M3.1 RP11-5C23.4 IGHVIII-25-1 TSPY24P RP5-837O21.8 IGLVI-42 OR8J2 RP1-207H1.2 CH17-223I5.10 AC097463.2 LA16C-60G3.5
RP11-586K12.7 RP11-373F14.1 RP11-373F14.2 IGLV3-31 RP11-5P18.11 GS1-466O4.5 XXBAC-B33L19.10 IGHVIII-67-3 RP11-284H12.1 MRPS16P3 IGHV3-50 RP11-272G22.1 IGHD2OR15-2A IGHD2OR15-2B RP11-598G2.1 MRPS18BP1 BTG4P1 RP11-677O4.5 USP9YP12 GU182353.5 RP4-608O15.4 IGHVIII-5-1 AC009892.2 RP11-44M6.3 AC137527.2
GNG5P1 RP11-269M20.2 RP11-139F9.1 CRYGGP ELOCP12 ELOCP6 RPS28P1 RP11-5K16.3 RP11-483E23.5 LA16C-2F2.5 RP4-655C5.7 RAB9AP5 RP11-463J7.1 LL22NC03-102D1.16 RP11-27G13.5 RP11-56L13.6 TRDJ1 RP11-536C10.22 NUP210P2 RP11-413N13.1 GU182338.2 RP11-726G23.8 ELOCP10 ELOCP34 REXO1L9P
RP1-81D8.6 ELAVL3 IGHVIII-26-1 IGHVIII-13-1 IGLVVII-41-1 USP9YP33 RP11-370P15.1 RP11-309H21.4 AC017019.1 RP11-586K12.5 CDY15P RP6-166C19.12 RP6-166C19.13 RP6-166C19.15 RP6-166C19.19 RP6-166C19.21 SLC25A1P2 RP11-363E6.1 DNAJC19P2 AC010154.2 CTD-3216D2.4 USP9YP16 RP11-468N14.8 AC006445.1 KRT18P53
IGHVIII-67-2 IGHV8-51-1 AC137675.1 AC126407.1 DBET IGHVII-67-1 RP11-529J17.5 USP9YP36 IGHD3-22 TRIM60P10Y RP11-401E14.3 RP11-429G17.2 RP11-507A3.1 IGHD3OR15-3A IGHD3OR15-3B AC010518.3 IGHVII-53-1 ELOCP35 CTD-2057D4.2 RP11-76H14.5 IGHVII-62-1 RP11-1437A8.2 GU182352.6 AC010518.2 RP11-1118M6.2
RP11-536C10.17 AC008641.1 RP11-395E19.5 NMTRS-TGA3-1 PPARA AC005042.1 AC006499.9 AC008622.1 AC009121.1 AC011380.1 AC012363.1 AC016734.1 AC018902.1 AC022210.1 AC026449.1 AC055866.1 AC063956.1 AC063956.2 AC069499.1 AC073130.2 AC104581.1 AC105009.1 AL138751.1 AL158839.1 AL162426.1

Transcription factor: ZNF333 (zinc finger protein 333)
